microRNA set: GO0032964 collagen biosynthetic process
Species: Homo sapiens
Database: miEAA, miRWalk GO mature

microRNAs (17):
- hsa-miR-1-3p
- hsa-miR-122-5p
- hsa-miR-124-3p
- hsa-miR-133a-3p
- hsa-miR-143-3p
- hsa-miR-218-5p
- hsa-miR-26b-5p
- hsa-miR-29a-3p
- hsa-miR-29b-3p
- hsa-miR-29c-3p
- hsa-miR-30a-5p
- hsa-miR-335-5p
- hsa-miR-455-3p
- hsa-miR-484
- hsa-miR-7-5p
- hsa-miR-744-5p
- hsa-miR-98-5p
